# short QT syndrome type 2

Organism: Homo sapiens
Source: GenCC gene-disease validity submissions

Genes (1):
- KCNQ1 (potassium voltage-gated channel subfamily Q member 1): strong (autosomal dominant, Labcorp Genetics (formerly Invitae)) PMID:15159330 PMID:16109388; strong (autosomal dominant, G2P) PMID:8528244 PMID:8900283

Identifier: MONDO:0012313
